MAGEA4 (Homo sapiens): relations recorded in curated interaction databases

MAGEA4 interacts with AMOT (IntAct/BioGRID) [PMID 25416956, 26186194, 28514442, 31515488, 32296183, 33961781]; AMOTL1 (IntAct/BioGRID) [PMID 26186194, 28514442, 33961781]; AMOTL2 (BioGRID) [PMID 25416956]; APP (BioGRID) [PMID 21832049]; ARNT2 (IntAct/BioGRID) [PMID 24722188]; BEX2 (BioGRID) [PMID 25416956]; CCDC85B (IntAct/BioGRID) [PMID 26186194, 28514442]; COX8A (IntAct/BioGRID) [PMID 32296183]; DCAF6 (IntAct/BioGRID) [PMID 26186194, 28514442, 33961781]; FANK1 (BioGRID) [PMID 33961781]; FNDC3A (BioGRID) [PMID 33961781]; FXR1 (IntAct/BioGRID) [PMID 26186194, 28514442, 33961781]; G3BP1 (BioGRID) [PMID 26777405]; GTF3C1 (BioGRID) [PMID 25416956]; HDDC3 (IntAct/BioGRID) [PMID 32296183]; HECTD4 (BioGRID) [PMID 33961781]; HLA-A (BioGRID/HPRD) [PMID 11502003, 21815906]; HMGN1 (IntAct/BioGRID) [PMID 30021884]; HSPA1A (BioGRID) [PMID 32687490]; HSPA1B (BioGRID) [PMID 32687490]; HSPA7 (BioGRID) [PMID 32687490]; HSPA8 (BioGRID) [PMID 32687490]; IQGAP1 (IntAct/BioGRID) [PMID 26186194, 28514442]; LDLRAP1 (IntAct/BioGRID) [PMID 32296183]; LOXL2 (BioGRID) [PMID 31409639].
MAGEA4 interacts with MAGEA10 (IntAct/BioGRID) [PMID 26186194, 28514442, 33961781]; MAGEA8 (BioGRID) [PMID 33961781]; MAGEA9 (IntAct/BioGRID) [PMID 26186194, 28514442, 33961781]; MAGEA9B (IntAct/BioGRID) [PMID 26186194, 28514442, 33961781]; MAGEB16 (IntAct/BioGRID) [PMID 26186194, 28514442, 33961781]; MAPT (IntAct) [PMID 35063084]; MDM1 (IntAct/BioGRID) [PMID 26186194, 28514442, 33961781]; MYC (BioGRID) [PMID 29467282, 36424410]; PICK1 (IntAct/BioGRID) [PMID 32296183]; POT1 (IntAct/BioGRID) [PMID 21044950]; PPP1R13L (IntAct/BioGRID) [PMID 26186194, 28514442, 33961781]; PSMC4 (BioGRID) [PMID 22212933]; PSMD10 (BIND/IntAct/BioGRID/HPRD) [PMID 12525503]; PUDP (IntAct/BioGRID) [PMID 32296183]; RAD18 (IntAct/BioGRID) [PMID 26186194, 27377895, 28514442, 32296183, 33961781]; RPL7L1 (IntAct/BioGRID) [PMID 26186194, 28514442, 33961781]; RPP30 (BioGRID) [PMID 33961781]; TANGO6 (BioGRID) [PMID 33961781]; TCEAL8 (BioGRID) [PMID 33961781]; TEKT4 (IntAct/BioGRID/HPRD) [PMID 16189514, 25416956, 31515488, 32296183]; TIGD5 (IntAct/BioGRID) [PMID 25416956, 26186194, 28514442, 33961781]; TK1 (IntAct/BioGRID) [PMID 25416956, 31515488]; TRIM69 (IntAct/BioGRID/HPRD) [PMID 16189514, 21516116, 25416956, 27377895, 31515488, 32296183]; TSPYL1 (IntAct/BioGRID) [PMID 26186194, 28514442, 32296183, 33961781]; TSPYL2 (BioGRID) [PMID 33961781].
MAGEA4 interacts with TSPYL4 (IntAct/BioGRID) [PMID 26186194, 28514442, 32296183, 33961781]; TXN2 (IntAct/BioGRID) [PMID 32296183]; UBXN6 (IntAct/BioGRID) [PMID 25416956, 31515488, 32296183]; UQCRB (IntAct/BioGRID/HPRD) [PMID 16189514, 25416956, 26186194, 28514442, 32296183, 33961781]; UVSSA (IntAct/BioGRID) [PMID 32296183]; WBP2 (BioGRID) [PMID 21516116, 25416956]; WWP2 (BioGRID) [PMID 31048545]; ZBTB17 (IntAct/BioGRID) [PMID 14739298]; ZNF576 (IntAct/BioGRID) [PMID 32296183].